# Fetal Development-L2-Stomach-Vascular Endothelial Cells

Organism: Homo sapiens
Source: Enrichr library Azimuth 2023
Set type: marker genes of a cell type
Resource: https://azimuth.hubmapconsortium.org/

Genes (9):
APLNR, ECHDC1, ERG, KANK3, KCNN3, PLEKHG1, PLXND1, RASGRF2, STK32B
